iModulon: Alginate iModulon
Species: Pseudomonas syringae pv. tomato DC3000
Database: iModulonDB, dataset modulome
Function: Alginate biosynthesis, phenol degradation protein, benzaldehyde dehydrogenase, dimethylglycine demethylation, genes involved in amino acid transport and metabolism
Category: Exometabolites
Method: independent component analysis of an RNA expression compendium
Expression variance explained: 0.47%

Member genes:
- PSPTO_0097: DUF1127 domain-containing protein [Function unknown]
- lysA (PSPTO_0209): diaminopimelate decarboxylase [Amino acid transport and metabolism]
- PSPTO_0210: DMT family transporter [Amino acid transport and metabolism]
- dgcA (PSPTO_0396): dimethylglycine demethylation protein DgcA [Energy production and conversion]
- soxD-1 (PSPTO_0459): sarcosine oxidase subunit delta [Amino acid transport and metabolism]
- algA (PSPTO_1232): mannose-1-phosphate guanylyltransferase/mannose-6-phosphate isomerase [Cell wall/membrane/envelope biogenesis]
- algF (PSPTO_1233): alginate biosynthesis protein AlgF [Cell wall/membrane/envelope biogenesis]
- algJ (PSPTO_1234): alginate O-acetylase [Function unknown]
- algI (PSPTO_1235): MBOAT family protein [Cell wall/membrane/envelope biogenesis]
- algL (PSPTO_1236): mannuronate-specific alginate lyase [Cell wall/membrane/envelope biogenesis]
- algX (PSPTO_1237): alginate biosynthesis protein AlgX [Cell wall/membrane/envelope biogenesis]
- algG (PSPTO_1238): mannuronan 5-epimerase AlgG [Cell wall/membrane/envelope biogenesis]
- algE (PSPTO_1239): alginate export family protein [Function unknown]
- algK (PSPTO_1240): sel1 repeat family protein [Function unknown]
- PSPTO_1241: PilZ domain-containing protein [Cell wall/membrane/envelope biogenesis]
- PSPTO_1242: glycosyltransferase family 2 protein [Cell wall/membrane/envelope biogenesis]
- algD (PSPTO_1243): nucleotide sugar dehydrogenase [Coenzyme transport and metabolism]
- PSPTO_RS15225: phenol degradation protein meta [Energy production and conversion]
- xylcC (PSPTO_2950): benzaldehyde dehydrogenase [Energy production and conversion]
- PSPTO_3583: ankyrin repeat domain-containing protein [Function unknown]
